MAP3K13 (mitogen-activated protein kinase kinase kinase 13)
Homo sapiens, KEA3, GTEx.coexp library

Content: genes co-expressed with the kinase across GTEx samples

Co-expressed genes (300):
ABAT, ABHD12, ADORA1, AHCYL1, AIFM3, AJAP1, ALAD, ALDH6A1, ALDH7A1, ANKRD13C-DT, ANKRD24, ANKS1B, ANO4, AP1S1, APLP1, APOE, ARF3, ARFGEF3, ARHGDIG, ARHGEF26-AS1, ARL6IP1, ARNT2, ASB3, ASPDH, ASPHD1,
ASTN1, ATAT1, ATCAY, ATP13A2, ATP6V0E2, ATP6V1A, ATXN7L3B, AZIN1, B3GAT1, BAALC, BAALC-AS2, BDNF-AS, BEX1, BEX2, BEX3, BEX4, BEX5, BRD3OS, BRINP2, BRSK1, BRSK2, C12orf76, C18orf32, C1orf122, C2orf72,
CACNG7, CADM2, CAMK2N1, CAMK2N2, CASC2, CDIP1, CDK20, CEP15, CHDH, CISD2, CLCN3, CLDN10, CLIP2, CMTM4, CNTNAP2, COL26A1, COX6A1, COX7A2L, CRYL1, CSPG5, CSTPP1, CTNNA2, CTNND2, DDAH1, DEAF1,
DLG2, DLL3, DNAJC12, DNAJC5, DNAJC6, DNER, DPP10, DSCAM, DTNB, ELOVL2, EML2, ENO4, ENOPH1, EPB41L1, FAM107A, FAM169A, FAM171A1, FAM171B, FAM181B, FAM221A, FBLL1, FBXO2, FKBP2, FMN2, FNDC10,
GATD1, GDAP1, GDF1, GET1, GLUD1, GMFB, GNAO1, GNB1, GNPTG, GOLM1, GPM6B, GPR143, GRAMD1C, GRIA3, GRIK4, GRM3, HACD3, HCN2, HDHD2, HSBP1, HSD11B1L, ITM2C, JAKMIP2, KBTBD11, KBTBD11-OT1,
KCNIP1, KCNJ10, KCNK10, KIAA0319, KIAA1549, KIF1A, KIF3A, KIF3B, KIF5C, KLHL32, KNDC1, LANCL2, LGI3, LHFPL3, LINC01102, LINC01114, LINC01122, LINC01574, LINC01625, LIX1, LMTK3, LRP11, LRRC4B, LSAMP, LUZP2,
MANEAL, MAP6, MAP7, MAPK10, MCF2L2, MDGA2, MED29, MIR9-2HG, MLF2, MMD2, MORN4, MRFAP1L1, MT3, MTA3, MYO6, NALF1, NAPG, NAT14, NCAM2, NDFIP1, NEBL-AS1, NECAP1, NIPA1, NIPSNAP1, NLGN3,
NLK, NMRAL1, NPAS3, NPM2, NRCAM, NRG3, NRSN1, NRSN2, NXPH1, OBI1-AS1, OCIAD1, OCIAD2, OGDHL, OMG, P4HTM, PAAF1, PAFAH1B2, PAK3, PANTR1, PAQR8, PCYT1B, PEA15, PEBP1, PGBD5, PHACTR3,
PHLPP1, PHYHIPL, PLEKHB1, PLEKHB2, PODXL2, PON2, POU3F3, PPP1R26, PPP2R2B, PPP2R2C, PRKACB, PRTFDC1, PRXL2B, PSAT1, PSMD10, PTPRN2, PTPRZ1, PYCR3, RAB11FIP4, RAB22A, RAB39B, REPS2, RIMS2, RMDN3, RNF187,
RUFY3, RUNDC3A, RUNDC3B, RWDD2A, SAMD12, SARAF, SC5D, SCAMP5, SCD5, SCG3, SCOC, SEC11C, SEC23B, SEC62, SELENOT, SERP1, SERPINI1, SFXN1, SFXN5, SHANK2, SHROOM2, SHTN1, SLC18B1, SLC25A18, SLC25A22,
SLC44A3, SLC4A4, SLC6A1, SMIM10L2A, SMIM14, SNAP25-AS1, SNTG1, SPCS2, SRI, SRP9, STMN3, STMN4, SYBU, SYT17, SYT9, TAGLN3, TBC1D30, TCEAL2, TCEAL5, TCEAL6, TCEAL7, TMEFF1, TMEM132A, TMEM14A, TMEM151A,
TMEM229A, TMEM9, TNR, TOMM20, TPD52, TRAM1L1, TRIM2, TSPOAP1, TSR2, TTBK1, TTC19, TUBG2, UBL3, UFM1, VMA21, VPS41, VSTM2B, VXN, WASF3, WDR45B, WWC1, WWOX, YWHAE, ZC3H7B, ZNF365
